KCNN4 (Homo sapiens): relations recorded in MSigDB transcription factor motif sets

KCNN4 has its expression controlled by ETS2; JUN; MAX; MAZ; MYC; RUNX1; SMAD1; SP1.